Organism: Gallus gallus
Source: Gene Ontology annotations
Aspect: biological process
Evidence codes: IEA electronic annotation

Genes annotated directly (1):
- CD74 (CD74 molecule): involved in, IEA

GO term: macrophage migration inhibitory factor signaling pathway
The series of molecular signals initiated by macrophage migration inhibitory factor binding to its receptor on the surface of a target cell, and ending with the regulation of a downstream cellular process, e.g. transcription.
Identifier: GO:0035691
Synonyms: macrophage migration inhibitory factor signalling pathway; MIF signaling pathway
Parent terms: is a cytokine-mediated signaling pathway
